Organism: Mus musculus
Source: Mouse Genome Informatics, Mammalian Phenotype annotations of single-gene genotypes

Genes whose perturbation gives this phenotype (5):
- Kcnq2 (potassium voltage-gated channel, subfamily Q, member 2): Kcnq2<tm1.1Lvi>/Kcnq2<+> PMID:32239694
- Suz12 (SUZ12 polycomb repressive complex 2 subunit): Suz12<tm1Xmir>/Suz12<+> PMID:19535498
- Otx1 (orthodenticle homeobox 1): Otx1<tm1Asim>/Otx1<tm1Asim> PMID:8841200
- Magee2 (MAGE family member E2): Magee2<em1(IMPC)Wtsi>/Y PMID:34464968
- En1 (engrailed 1): En1<tm1(Otx2)Wrst>/En1<+> PMID:10490025

Phenotype: increased superior colliculus size
enlargement of the paired superior eminence of the mesencephalic tectum
Identifier: MP:0000905
Synonyms: increased anterior quadrigeminal body size; increased corpora quadrigeminum posterius anterius size; increased size of superior colliculus
Parent terms: is a abnormal superior colliculus morphology
